Organism: Caenorhabditis elegans
Source: Alliance of Genome Resources curated wild-type expression

Genes expressed here (1):
- lin-42 (PAS domain-containing protein;Period protein homolog lin-42): (Nematoda Life Stage, in situ reporter) PMID:10550049

Structure: V1L.pppp
post-embryonic cell of pedigree V1L.pppp
Identifier: WBbt:0007396
Parent terms: is a post-embryonic cell
